# phalanx cartilage condensation

Organism: Mus musculus
Source: Alliance of Genome Resources curated wild-type expression
Aspect: anatomical structure

Genes expressed here (5):
- Ccn2 (cellular communication network factor 2): (TS22, RNA in situ) PMID:15981023; (TS22, RNA in situ) PMID:17164417
- Col10a1 (collagen, type X, alpha 1): (TS22, RNA in situ) PMID:15981023
- Slc10a7 (solute carrier family 10 (sodium/bile acid cotransporter family), member 7): (TS22, RNA in situ) PMID:30082715
- Trps1 (transcriptional repressor GATA binding 1): (TS22, RNA in situ) PMID:18713754
- Ccn1 (cellular communication network factor 1): (TS22, RNA in situ) PMID:1419914

Identifier: EMAPA:32721
Parent terms: is a limb cartilage condensation; part of digit mesenchyme
